Organism: Rattus norvegicus
Source: Gene Ontology annotations
Aspect: cellular component
Evidence codes: IBA biological aspect of ancestor; IDA direct assay; IEA electronic annotation; ISO sequence orthology

Genes annotated directly (4):
- Igf1: part of, ISO
- Igfals: part of, IDA PMID:12446576; IDA PMID:9346943; IBA; ISO
- Igfbp3: part of, IDA PMID:9346943; ISO
- Igfbp5: part of, IEA; ISO

GO term: insulin-like growth factor ternary complex
A complex of three proteins, which in animals is approximately 150kDa and consists of the insulin-like growth factor (IGF), the insulin-like growth factor binding protein-3 (IGFBP-3), or -5 (IGFBP-5) and an acid-labile subunit (ALS). The complex plays a role in growth and development.
Identifier: GO:0042567
Synonyms: IGF ternary complex
Parent terms: is a insulin-like growth factor binding protein complex
